Hif1a (hypoxia inducible factor 1, alpha subunit)
Mus musculus, TransmiR v3, literature

Activated microRNAs (6):
- mmu-mir-322: PMID 20972335
- mmu-mir-138: PMID 24244340
- mmu-mir-210: feedback loop; PMID 26206559
- mmu-mir-687: PMID 25587069
- mmu-mir-489: PMID 26975439
- mmu-mir-23a: tubular epithelial cells, ChIP; PMID 30551896

Repressed microRNAs (1):
- mmu-mir-20a: feedback loop; PMID 25485521
